DNA endonuclease activity
Homo sapiens, Harmonizome dataset GO Molecular Function Annotations 2023

Catalysis of the hydrolysis of ester linkages within deoxyribonucleic acid by creating internal breaks. (Gene Ontology, GO_0004520)

Link: http://amigo.geneontology.org/amigo/term/GO:0004520
Set type: molecular function
Association: gene-molecular function associations from curated gene annotations
Measurement: association by literature curation

Genes (22):
FEN1, RAG1, RPS3, ERCC4, ZRANB3, RBBP8, DNA2, N4BP2, ERCC1, EXO1, MBD4, ERCC5, SETMAR, APEX1, ENDOV, MRE11, DCLRE1C, RAD50, ANKLE1, ENDOG, EXOG, APLF
